Organism: Homo sapiens
Source: Enrichr library Rummagene signatures
Set type: gene sets mined from supplementary tables of open-access papers
Resource: https://rummagene.com/

Labelled down (526):
CTSV CCNF UMPS KIF22 DDX28 ALYREF METTL3 DLC1 MPP3 GSR DNLZ H2AZ1 CENPO RPA2 TFAM TFDP3 FAIM GPHRA RBM3 PDSS1 STAG1 LRRC59 NETO2 PASK PA2G4
ERCC6L EBNA1BP2 MRPL15 NCAPG2 POLE2 EIF1AY DHFR SPC24 LAMP3 MNS1 APOBEC3F ST6GALNAC6 SETMAR HSPA8 NCAPH2 EIF5 MCM6 BMERB1 CLCN2 PCLAF HNRNPH1 SLC39A14 PLP2 SLC19A1 KHSRP
MCM2 CPPED1 TTI1 EMC3 VDAC3 IKZF3 C1QTNF2 NKX3-1 ACOX2 CLN6 SRM MYH11 HMCES POMK MCM10 PRPF4 UHRF1 DRC8 CXXC4 MRPS18C RAD54L HROB GPHRB MTBP ETF1
POP1 RNF157 DNAJC9 IL31RA CASP2 TRAIP CENPU MTFR2 SNRPD3 EGR3 EXOSC6 PRDM11 INO80C E2F4 ARSB NUP214 NUP62 E2F2 DGKG SACK1D CDC123 EIF4A3 HSPE1 CCT2 RAN
MAK16 FABP5P3 DOC2B NFATC2IP CCNE2 BRCA2 PUS3 FANCI ZNF483 SMN1 GEN1 UBR7 SEC14L4 RBL1 HDAC1 TSR1 KIF24 TONSL PSMC3 SLC35B1 TSFM PTPN7 HGH1 HNRNPM EFTUD2
TMEM70 FADS2 LSM3 PRKAR1B PSMC3IP ELL2 ADI1 NINJ2 SMN2 WNT5B NSUN2 SMARCC1 XRCC2 ATF5 EIF2B1 PSME3 CDC6 BRCA1 GINS4 USP11 LHFPL4 DUT HGF WDR90 PPIE
RGS4 SLC9A2 POLE3 PLEKHG4 SRSF7 APOBEC3H EXOSC10 NOP56 NOP58 LIN9 SPC25 SRCAP TYMS MRTO4 FANCB TFRC SHROOM3 EXOSC2 FABP5 GRWD1 WDR4 DCST1 LSM5 RFC2 BCOR
RFC5 HELLS DHFR2 CDCA5 SLC35F2 MAPK15 EIF1AX EXO1 PHB1 DSN1 POLA2 NASP PSMD13 PLAA IL20RA ZNF367 NPR2 MRPL21 NOL6 NUP93 LPIN1 NUP155 MCM9 TUBA1B DDX49
SNRPD1 VPS35 PPIF PAQR5 SHCBP1 DNAL1 METTL1 ABHD11 AP4S1 SNRPB CEP76 HDGFL3 EMP2 APOBEC3D SUSD1 PFAS PLK4 STC1 TEX261 TRA2B HMGB1 ARPC5L MELK ASRGL1 COMMD9
NDUFAF6 NDC80 GMNN KRT7 ZNF438 NUP188 ATP6V0D1 SLC5A6 APOBEC3G PRR22 RABEPK DCLRE1B SLIRP ORC6 TCOF1 BICD2 SMPD4 TAF5 DBR1 MYH15 UTP20 FRY CUBN NCAPH HAUS8
PRAG1 SRSF6 SLC7A2 CENPN AUNIP POLN GINS3 SLC29A1 CLSPN PPP1R3F P2RY2 SRSF1 FANCD2 POLE PMPCA KPNA2 LIG1 VWA1 E2F8 SCCPDH NOL12 STXBP5L SH2D4A SRSF3 MARCKS
HAT1 MAT2A NRP1 GPR19 EFNB2 TOR1A MSH2 RSPH4A ACAT2 CENPP TUBA1C FANCA ORC1 TFDP1 APOC1 PER2 CD8A DNAJC2 OIP5 HAUS5 PDGFRA BHLHE40 MACC1 PCDHB7 SLC19A3
SKP2 FAM131B ERAL1 DNAAF11 ZEB1 MCM5 GDAP1 ISG20L2 RANBP1 TRMT6 CSE1L POLD3 CHAF1A SF3A3 MAD2L1BP VRK1 ADPRH JAM3 DERL3 MCM7 CYB5B FKRP DLAT NDE1 CENPW
PSMD12 GINS1 DTYMK TRMT61A LDHA FARSA TUBA1A ZWINT TOE1 SMG8 NUP35 ZDHHC6 PLIN2 ROR1 MCM3 SKA3 DSCC1 SMC1A TAGLN2 PSD3 TIMCC MCM8 PCNA SPATA33 ARHGEF26
COPS3 RASL10A MRPL1 KIF11 POLR2C MRM2 TFB2M AOX1 PPRC1 DOK3 ARHGAP29 RFC4 TEX10 FUS MAD2L1 RRM1 NCAPG SUSD4 DGCR8 E2F1 RAB36 GABPB2 CCDC150 RAD51D CDC25A
L3MBTL2 INAVA AKAP12 CCT5 HNRNPU SH2B3 TOP3A ATAD2 LANCL2 FBXO5 NME1 DHX37 FARS2 LARS2 DTL MYCBP LTBP2 PHF5A PLSCR4 LMNB1 IGFBP2 TCF19 ABCB9 POLA1 EXOSC9
NCAPD3 CDC45 NIP7 DMC1 MCL1 HSPH1 TRIML2 RBMS1 MFSD2A JPT2 RNASEH2A NGDN TIPIN STOML2 NUCLEOLIN PRPF3 TTLL11 MYBL2 PSPC1 DNAJA4 URB2 KPNB1 CTPS1 RAD9B SCRN3
NOSTRIN RRM2 DNMT1 MAPRE1 CCNA2 RECQL4 PPIL1 GTF3C6 SEPTIN4 KIF5A ZC3HAV1L CYP2J2 FADS1 PRSS22 CRPPA SLC1A3 KIF21B VIM ENDOD1 UTP4 DDX56 GPN3 TICRR SERPINB8 DNAJA1
KCTD3 TRIP13 TRMT10C TPM3 ARL6IP6 CERKL DDX39A CSGALNACT1 TERT USP37 IL1R1 SLC25A13 PRMT6 CDCA7 CRABP2 ZNF606 CHAF1B DDX19B DNA2 ZNF180 DHX9 MCM4 NRGN TDO2 FIGNL1
CTNNAL1 RYR3 GINS2 SCN2A PHF19 NSMCE4A HNRNPDL EIF1AD PLAAT1 ESCO2 ZNF473 CGAS DHCR24 PEX10 FEN1 NOL7 CTSL TXLNG BCLAF1 ELP5 CDCA4 APOBEC3B BRME1 PEAR1 ATP5MC1
LUM ABCA1 RFC3 TDG PRIM1 LRRN4 TEDC2 GPD2 CROT VAMP8 GABRA2 WDR76 TMEM97 RPP40 TK1 PRR3 TXNL4B MRPL37 SRSF2 POGLUT3 THBS1 MYO19 MRS2 COMMD4 GPR75
PRKDC

Gene list: PMC8771839-ijbsv18p1039s1.xlsx-down-gene Id
Study: PMC8771839
